Organism: Canis lupus familiaris
Source: Gene Ontology annotations
Aspect: biological process
Evidence codes: IEA electronic annotation

Genes annotated directly (1):
- USP16 (ubiquitin specific peptidase 16): involved in, IEA

GO term: positive regulation of ribosome biogenesis
Any process that increases the rate, frequency or extent of ribosome biogenesis. Ribosome biogenesis is the cellular process that results in the biosynthesis of constituent macromolecules, assembly, and arrangement of constituent parts of ribosome subunits.
Identifier: GO:0090070
Parent terms: is a positive regulation of cellular component biogenesis; is a regulation of ribosome biogenesis
Regulates: positively regulates ribosome biogenesis
